allantoin transport
Escherichia coli K-12, Gene Ontology annotations

The directed movement of allantoin, (2,5-dioxo-4-imidazolidinyl)urea, into, out of or within a cell, or between cells, by means of some agent such as a transporter or pore.

Identifier: GO:0015720
Synonyms: allantoin transmembrane transport
Parent terms: is a nitrogen compound transport
Aspect: biological process
Evidence codes: IBA biological aspect of ancestor; IDA direct assay

Genes annotated directly (1):
- allW (allantoin transporter): involved in, IDA PMID:37147430; IBA
